# ZBTB3 (zinc finger and BTB domain containing 3)

Organism: Homo sapiens
Source: ChEA3 tissue library, lung
Content: genes co-expressed with the factor in samples of this tissue

Co-expressed genes (300):
BNIP3P28, C1orf167, CA5A, PCDH11Y, FRRS1L, SLC26A8, ARHGAP42P5, PNLIPRP1, DOCK8-AS1, ZNF713, CYP1A2, RHBG, LRRC49, TMEM145, PLEKHD1, ZNF568, RP11-809N15.3, ZFP14, GOLGA8R, GEMIN6, PCDHA9, UPB1, CRACR2A, SLC19A4P, RP11-208P4.1,
CCNB3P1, TMEM266, NMNAT1, B3GALT1, C2orf81, MYT1L, SVOP, HAMP, ZNF850, KCNA7, CLNK, CRIPTO, GSDMA, LYRM7, RP11-570L14.1, ZNF101, OLA1P3, RP11-820K3.3, CLN3, OLA1P2, WDR59, ZNF557, TMPRSS11BNL, CTC-281F24.3, NIBAN3,
MED18, SLC52A1, CCDC62, TMEM116, PPP5D1P, SLC9A4, PLIN5, LYPD5, ZNF273, MYO15A, C2orf92, CIMIP5, WDR73, ZNF234, MAST1, INPP5B, PCDH11X, RP5-1000K24.2, PRKN, KCTD19, KCNG4, ZNF843, GFOD2, ZNF766, ZNF793,
CHST6, ZSCAN22, ADGRD2, RASGRP3, ZNF788P, ATP1A4, CCL28, NOS1, DISP2, SFXN2, NANOG, CLDN19, ZNF665, BDH1, ABRAXAS1, RP11-58E21.1, ZNF283, TRABD2A, TMEM105, GALNT9, HSPD1P6, P2RX5-TAX1BP3, IGHVII-30-43, LRRC57, SERPINA10,
RP11-209M4.1, ACSM2B, SH2D3A, CCDC171, PIGP, CLEC3A, LINC03042, RPS6KA5, NICN1, RP11-339B9.1, CTD-2542C24.2, AARD, ZNF383, RP11-586D19.1, ZNF419, MLANA, CTD-2192J16.17, NLRP8, RP11-624J6.2, ZNF345, CDC20B, ANKLE1, PCDHGA6, MTO1, ZBTB8B,
RP11-2I17.1, SLC12A3, SNUPN, HES2, L3MBTL4, CERS5, SPIB, PMP2, HYKK, PIF1, ZNF506, NME6, PLA2G2C, ZNF674, TSLIG3C, SLC23A3, DNAAF10, ZNF157, NPAP1P2, EFCAB5, APELA, XKR4, NDUFA3, SLC51A, C5AR2,
STEEP1, MGC2752, IRGQ, ZNF208, CTD-2521M24.4, GREB1, TCF23, ACSL6, WDR7, MRPL48, ZBP1, MYL10, CTB-167G5.6, CEACAM8, RP11-44D5.1, DGKB, CRYGS, NLRP12, RP11-231P20.2, SLC3A1, TBCCD1, SLC7A14, FAM221A, LRMDA, ZNF667,
AC009967.3, RP4-701O16.5, MTND1P10, NECTIN4-AS1, SMIM8, ELMOD3, ZNF431, POLR3K, GYG2P1, COX18, CFAP107, MORN3, ZNF829, CDH8, ZNF716, RP11-382D8.5, RP11-551L14.4, SLC17A7, HEATR4, ZNF461, RDH13, ART3, OPRD1, HINFP, SCN11A,
ZNF556, HCAR1, C19orf25, OR7E94P, TMEM78, ANAPC15, TYRO3, RP11-77H9.1, SLC25A45, NR1I3, ZNF785, NUDT6, MCF2L2, TERB1, GUSBP3, MTPAP, RP11-111M22.2, C15orf40, RP11-307A17.2, NOTO, CTD-3006G17.2, MRLN, MAGI2, A1BG, SLC35E3,
KLHL26, MYOM3, ZC3H12B, RP1-274L7.4, AC073551.1, XPNPEP3, UROS, PDE6A, AC131263.1, RP11-567M21.3, METTL6, RPS6P20, HSPE1P10, ATP6V0A2, SNX29P2, FAM153B, RP5-961K14.2, ARHGAP42P4, SLC25A41, CEP135, OPA3, ASMT, SLC60A2, AC019109.1, SLC24A2,
SPRYD4, ZNF99, TYW5, CCDC30, AC110926.4, ARSG, BCL2L15, ATP1B4, FRMD1, RAD51D, KIR3DX1, CATSPERG, CCDC122, AC016712.1, ZNF724, TRIM73, HEMK1, DCDC1, ZNF526, PEX26, CDH18, MED15P9, DMC1, LINC00933, ZNF669,
KIAA2012, ZNF8, STX8, CFAP92, PTCD2, CYB5R5, DRC8, ZNF549, FFAR1, DUSP28, LLPH, SLC37A3, ZNF385C, PRSS40A, LIN28A, GPR26, ANKS4B, NRDE2, RP11-124D2.7, ADGRF2P, FAAP24, CEP89, RILPL1, CHST12, GATD1
